Organism: Homo sapiens
Source: miEAA, GO Annotations indirect mature

microRNAs (55):
- hsa-miR-1343-3p
- hsa-miR-141-5p
- hsa-miR-3074-5p
- hsa-miR-548a-3p
- hsa-miR-5002-3p
- hsa-miR-548az-3p
- hsa-miR-25-3p
- hsa-miR-4268
- hsa-miR-92a-3p
- hsa-miR-6891-3p
- hsa-miR-5589-3p
- hsa-miR-1247-3p
- hsa-miR-377-5p
- hsa-miR-4448
- hsa-miR-550b-2-5p
- hsa-miR-659-3p
- hsa-miR-6086
- hsa-miR-221-5p
- hsa-miR-548ar-3p
- hsa-miR-5186
- hsa-miR-4537
- hsa-miR-299-5p
- hsa-miR-6499-3p
- hsa-miR-25-5p
- hsa-miR-658
- hsa-miR-29b-2-5p
- hsa-miR-548f-3p
- hsa-miR-6749-3p
- hsa-miR-455-3p
- hsa-miR-1207-3p
- hsa-miR-4691-5p
- hsa-miR-6072
- hsa-miR-328-3p
- hsa-miR-363-3p
- hsa-miR-6772-3p
- hsa-miR-6516-5p
- hsa-miR-6851-3p
- hsa-miR-4252
- hsa-miR-1291
- hsa-miR-92b-3p
- hsa-miR-3124-3p
- hsa-miR-7152-5p
- hsa-miR-6783-3p
- hsa-miR-1227-3p
- hsa-miR-8073
- hsa-miR-3163
- hsa-miR-32-5p
- hsa-miR-744-5p
- hsa-miR-548e-3p
- hsa-miR-6775-3p
- hsa-miR-137-3p
- hsa-miR-340-5p
- hsa-miR-367-3p
- hsa-miR-6792-3p
- hsa-miR-5582-3p

microRNA set: Slx1-Slx4 complex (GO:0033557)
